Organism: Rattus norvegicus
Source: MSigDB C2, Enrichment Map gene sets
Note: members projected from human orthologs

Genes (31):
- Atf4 (activating transcription factor 4)
- Bglap (bone gamma-carboxyglutamate protein)
- Ccl12 (C-C motif chemokine ligand 12)
- Ccna2 (cyclin A2)
- Ccnd1 (cyclin D1)
- Cdkn2a (cyclin-dependent kinase inhibitor 2A)
- Col1a2 (collagen type I alpha 2 chain)
- Dcn (decorin)
- Dmtf1 (cyclin D binding myb-like transcription factor 1)
- Fosl1 (FOS like 1, AP-1 transcription factor subunit)
- Gja1 (gap junction protein, alpha 1)
- Hmox1 (heme oxygenase 1)
- Il6 (interleukin 6)
- Itgb4 (integrin subunit beta 4)
- Jun (Jun proto-oncogene, AP-1 transcription factor subunit)
- Junb (JunB proto-oncogene, AP-1 transcription factor subunit)
- Jund (JunD proto-oncogene, AP-1 transcription factor subunit)
- Lama3 (laminin subunit alpha 3)
- Lif (LIF, interleukin 6 family cytokine)
- Mgp (matrix Gla protein)
- Mmp1 (matrix metallopeptidase 1)
- Mmp2 (matrix metallopeptidase 2)
- Mmp9 (matrix metallopeptidase 9)
- Nfatc2 (nuclear factor of activated T-cells 2)
- Nfatc3 (nuclear factor of activated T-cells 3)
- Nos3 (nitric oxide synthase 3)
- Plau (plasminogen activator, urokinase)
- Sp1 (Sp1 transcription factor)
- Thbd (thrombomodulin)
- Txlng (taxilin gamma)
- Usf2 (upstream transcription factor 2, c-fos interacting)

Pathway: PID_FRA_PATHWAY
